Organism: Homo sapiens
Source: Harmonizome dataset MotifMap Predicted Transcription Factor Targets
Set type: transcription factor
Association: target gene-transcription factor associations predicted using known transcription factor binding site motifs
Measurement: association by computational motif search

Genes (98):
- ACY3 (aminoacylase 3)
- ADGRL2 (adhesion G protein-coupled receptor L2)
- ANK2 (ankyrin 2)
- ARHGAP32 (Rho GTPase activating protein 32)
- AZI2 (5-azacytidine induced 2)
- BCORL1 (BCL6 corepressor like 1)
- BCS1L (BCS1 ubiquinol-cytochrome c reductase complex chaperone)
- BICRAL (BICRA like chromatin remodeling complex associated protein)
- BRS3 (bombesin receptor subtype 3)
- CCDC83 (coiled-coil domain containing 83)
- CDH7 (cadherin 7)
- COQ8A (coenzyme Q8A)
- DCDC1 (doublecortin domain containing 1)
- DENND4C (DENN domain containing 4C)
- DIMT1 (DIM1 rRNA methyltransferase and ribosome maturation factor)
- DLL3 (delta like canonical Notch ligand 3)
- DPF3 (double PHD fingers 3)
- DUS4L (dihydrouridine synthase 4 like)
- EHBP1 (EH domain binding protein 1)
- ENC1 (ectodermal-neural cortex 1)
- ERRFI1 (ERBB receptor feedback inhibitor 1)
- EVA1C (eva-1 homolog C)
- EXOC6 (exocyst complex component 6)
- FBRS (fibrosin)
- FBXO2 (F-box protein 2)
- FGF13-AS1 (FGF13 antisense RNA 1)
- FOXA3 (forkhead box A3)
- FOXB1 (forkhead box B1)
- FTL (ferritin light chain)
- GDPD2 (glycerophosphodiester phosphodiesterase domain containing 2)
- GHR (growth hormone receptor)
- GLCCI1 (glucocorticoid induced 1)
- GLIS3 (GLIS family zinc finger 3)
- GMPS (guanosine monophosphate synthase)
- GNAQ (G protein subunit alpha q)
- GPR142 (G protein-coupled receptor 142)
- GPR21 (G protein-coupled receptor 21)
- GPR75 (G protein-coupled receptor 75)
- HEBP2 (heme binding protein 2)
- HOXB4 (homeobox B4)
- IPO9 (importin 9)
- ITGA8 (integrin subunit alpha 8)
- KCNJ2 (potassium inwardly rectifying channel subfamily J member 2)
- LIN28A (lin-28 RNA binding posttranscriptional regulator A)
- LNX1-AS1 (LNX1 antisense RNA 1)
- LOC646626
- MAGI1 (membrane associated guanylate kinase, WW and PDZ domain containing 1)
- MEIS1 (Meis homeobox 1)
- MESP1 (mesoderm posterior bHLH transcription factor 1)
- MESP2 (mesoderm posterior bHLH transcription factor 2)
- MIR4731 (microRNA 4731)
- MIR5193 (microRNA 5193)
- MIR581 (microRNA 581)
- MIR7-1 (microRNA 7-1)
- MLF2 (myeloid leukemia factor 2)
- MMRN1 (multimerin 1)
- MPRIP (myosin phosphatase Rho interacting protein)
- MPZ (myelin protein zero)
- MYO1B (myosin IB)
- NDNF (neuron derived neurotrophic factor)
- NKX2-3 (NK2 homeobox 3)
- NUDT12 (nudix hydrolase 12)
- NXT2 (nuclear transport factor 2 like export factor 2)
- ODAM (odontogenic, ameloblast associated)
- OGT (O-linked N-acetylglucosamine (GlcNAc) transferase)
- OR1J2 (olfactory receptor family 1 subfamily J member 2)
- PDZD2 (PDZ domain containing 2)
- PEX14 (peroxisomal biogenesis factor 14)
- PHC3 (polyhomeotic homolog 3)
- PLEKHA7 (pleckstrin homology domain containing A7)
- POU2F2 (POU class 2 homeobox 2)
- PPIL4 (peptidylprolyl isomerase like 4)
- PPM1M (protein phosphatase, Mg2+/Mn2+ dependent 1M)
- PPP1R9A (protein phosphatase 1 regulatory subunit 9A)
- PRLH (prolactin releasing hormone)
- PTPRF (protein tyrosine phosphatase receptor type F)
- RPRD1B (regulation of nuclear pre-mRNA domain containing 1B)
- SAMD4B (sterile alpha motif domain containing 4B)
- SCARNA7 (small Cajal body-specific RNA 7)
- SEPTIN6 (septin 6)
- SETD5 (SET domain containing 5)
- SNORD113-4 (small nucleolar RNA, C/D box 113-4)
- SNORD26 (small nucleolar RNA, C/D box 26)
- SORCS1 (sortilin related VPS10 domain containing receptor 1)
- SPHKAP (SPHK1 interactor, AKAP domain containing)
- STAG2 (STAG2 cohesin complex component)
- SUPT16H (SPT16 homolog, facilitates chromatin remodeling subunit)
- TCEAL2 (transcription elongation factor A like 2)
- TCF7L2 (transcription factor 7 like 2)
- TFAP2A (transcription factor AP-2 alpha)
- THSD7B (thrombospondin type 1 domain containing 7B)
- TNFAIP3 (TNF alpha induced protein 3)
- TUBG1 (tubulin gamma 1)
- USP47 (ubiquitin specific peptidase 47)
- WDR46 (WD repeat domain 46)
- WDR72 (WD repeat domain 72)
- ZEB2 (zinc finger E-box binding homeobox 2)
- ZMYM4 (zinc finger MYM-type containing 4)

Set: TBX5
T-box 5. This gene is a member of a phylogenetically conserved family of genes that share a common DNA-binding domain, the T-box. T-box genes encode transcription factors involved in the regulation of developmental processes. This gene is closely linked to related family member T-box 3 (ulnar mammary syndrome) on human chromosome 12. The encoded protein may play a role in heart development and specification of limb identity. Mutations in this gene have been associated with Holt-Oram syndrome, a developmental disorder affecting the heart and upper limbs. Several transcript variants encoding different isoforms have been described for this gene. [provided by RefSeq, Jul 2008] (NCBI Entrez Gene Database, 6910)
